# Macrophage, Serum

Organism: Homo sapiens
Source: CellMarker 2.0
Tissue: Serum
Condition: normal

Marker genes (5):
- CD68 (CD68 molecule): experiment (PMID 15188355, 18492752, 21227423, 23237422, 27393389, 28323124, 28732135)
- F4/80: experiment (PMID 20339115, 28843510)
- ITGAM (integrin subunit alpha M): experiment (PMID 19893003, 21227423, 26113412)
- ITGAX (integrin subunit alpha X): experiment (PMID 21227423)
- CSF1R (colony stimulating factor 1 receptor): experiment (PMID 21227423)

Cell Ontology: CL:0000235
Papers: Local expression of the serum amyloid A and formyl peptide receptor-like 1 genes in synovial tissue is associated with matrix metalloproteinase production in patients with inflammatory arthritis. Arthritis and rheumatism 2004 (PMID 15188355) | CC chemokine and CC chemokine receptor profiles in visceral and subcutaneous adipose tissue are altered in human obesity. The Journal of clinical endocrinology and metabolism 2008 (PMID 18492752) | CCL5 promotes macrophage recruitment and survival in human adipose tissue. Arteriosclerosis, thrombosis, and vascular biology 2009 (PMID 19893003) | C-reactive protein-mediated vascular injury requires complement. Arteriosclerosis, thrombosis, and vascular biology 2010 (PMID 20339115) | Markers of adipose tissue macrophage content are negatively associated with serum HDL-C concentrations. Atherosclerosis 2011 (PMID 21227423) | Paeoniflorin regulates macrophage activation in dimethylnitrosamine-induced liver fibrosis in rats. BMC complementary and alternative medicine 2012 (PMID 23237422) | Inflammatory Macrophages Promotes Development of Diabetic Encephalopathy. Cellular physiology and biochemistry : international journal of experimental 2015 (PMID 26113412) | The transition of smooth muscle cells from a contractile to a migratory, phagocytic phenotype: direct demonstration of phenotypic modulation. The Journal of physiology 2016 (PMID 27393389)
